NR1I2 (nuclear receptor subfamily 1 group I member 2)
Homo sapiens, ChEA3 tissue library, retina

Content: genes co-expressed with the factor in samples of this tissue

Co-expressed genes (300):
DRC11L, CLEC12A, RP11-113C12.4, SNRPGP20, ADAM3A, MTCYBP29, GPA33, C8B, MTCYBP13, OR10K1, MTND3P22, RP3-522P13.2, OR6V1, OR1E3, GCSAML, DGAT2L6, OR52E4, RP4-576H24.2, CTD-3145H4.1, CYP4A22, SLC17A1, RP11-702C7.2, TTTY25P, FGD5P1, MTND5P25,
MTATP6P14, OR6N2, SIGLEC29P, RP11-1217F2.18, MICOS10P4, CD3E, CDY3P, RP11-1217F2.9, MTND5P21, CES5A, SERPINA7, OFD1P6Y, BPIFA1, MTND1P27, MTND6P1, WFDC10A, RP1-276J11.3, MTND4P20, ZNF733P, NXPE1, MTATP6P23, RP11-31A23.1, SPATA31C2, ENTHD1, MYL6P5,
AOX2P, RP11-114N19.5, MTND2P16, OFD1P15Y, ELMO2P1, RAB9AP4, OR9I2P, RP11-597D13.7, SLAMF1, RP11-42I10.3, OR4P1P, ARMC3, KIR2DL4, AC009541.1, MTATP6P9, PRY, AC009491.1, PRY2, CYP2C58P, MTND3P20, OR7E160P, RP11-521C20.1, CST4, MTND5P10, ACOD1,
RAB9AP5, VSIG1, ZNF736P1Y, RP4-552O12.1, RP11-508N22.9, OR6C4, MUC7, MTND4LP20, AC069542.1, LPA, SLC26A5, OR5AL2P, OR6C65, TRAF3IP3, RP11-530I17.2, RP11-521F1.1, MTCO3P1, TAS2R16, RP1-69B13.2, SLAMF6, CRPP1, RP11-40H19.1, OR10J3, RPL5P21, AOX3P,
OR6K6, OR4A48P, AC108938.3, OR4D8P, RP11-468N14.6, RP1-274L7.4, PGBD4P1, VN1R78P, MRNIP, RP11-417D4.1, ICE2P2, MTND2P20, MTCYBP27, OR6U2P, OR5AN2P, HLA-DMB, MTCYBP28, MTND5P30, SLC10A2, LYZ, POU2F3, OR11J5P, WFDC9, OR52J3, MTND5P33,
AC018717.2, CYP4F22, RP11-56P9.8, WARS2P1, LY86, HNF1A, MTND4P1, OR10W1, TPTE2P6, RP11-109M19.4, VN1R32P, DRC5, PRR23D1, MS4A14, SIRPB1, LEP, IL23R, SPAAR, MS4A6A, MTND5P6, IFNW1, GYPA, MTND4P4, RP11-118E9.1, JAML,
HNRNPA3P14, NLRP13, RP4-614C10.1, IGHV3OR16-12, MTCO1P45, CEACAM8, UPP2, RP11-449D8.3, RP11-231P20.2, IL40, PEX12P1, RP11-567M21.3, HPSE2, MTATP6P3, AC008565.1, MTCO3P8, UGT2B24P, RP11-1299A16.1, RP11-44K6.5, TMEM267, RP11-84O12.3, RP11-550C4.4, EPS15P1, ITIH1, HMGB3P7,
OR52N3P, AHCYP5, CIITA, SULT1C2P2, OR9L1P, HOATZ, MTND2P19, RP11-795A2.3, TXK, OR7C2, CD38, SEPHS1P1, OR10H4, AC104389.32, IGKV2D-23, RP11-632K21.6, OR8S1, MTCO2P5, CTD-2370N5.3, IL9, AC010740.1, MTND4P35, IGKV2D-18, TOMM22P4, MTCYBP24,
SLC52A1, DNAH11, CXCL9, OR4P4, MTND6P9, ALG9, TCP11, RP11-169L17.3, MTND5P15, RP1-217P22.2, TACR2, ZP4, CDKL3, HNRNPH1P1, IGKV2D-26, RP11-203I2.2, LCT, MROH3P, MAB21L4, RP11-52B19.10, C4orf17, MYL6P3, GMFG, RP11-210L7.1, CTD-2593A12.2,
HEMGN, RP11-54J7.2, TPCN2, MTCYBP1, GOLGA2P5, OR4A10P, RP4-792G4.3, SPATA31D1, MTND6P19, OR12D3, MTND4LP26, FAM153A, MLIP, CR1, NXPE2P1, MTND1P28, GADL1, TPTE2P2, MS4A18, CPO, RP11-341G5.2, RP11-89B16.2, OAS2, PLCXD3, RPL21P107,
MTND6P24, SIGLEC14, RP11-597K23.1, OR7E41P, TSPY10, HNRNPA3P7, WFDC3, OR8Q1P, SIDT1, BMS1P17, MTATP6P11, AMY1C, MTCYBP20, XAGE1B, MTND1P3, FYB1, RP11-460E7.8, MTATP6P7, NR5A2, FOXR2, CFTR, NUDT16L2P, RSU1P2, VNN1, LMX1A,
LGALS14, CX3CR1, MTATP6P2, SPDYE4, UPK1A, WNT8B, HMGB3P26, HLA-L, CYCSP30, CXCR2, LCP2, OR4C48P, MTND4P14, AC112229.1, SHROOM4, AC130464.1, SLC26A3, PABPC1P13, LRTOMT, CXorf66, NPAP1, GSTA7P, HYPK, SLC18A1, CCDC175
